Organism: Mus musculus
Source: Alliance of Genome Resources curated wild-type expression (part 10 of 17)
Aspect: anatomical structure
Further genes annotated only to more specific terms: 3832

Genes expressed here, continued:
- Phgdh: (TS21, immunohistochemistry) PMID:14645240
- Tcf7l2: (TS26, northern) PMID:9488439; (TS26, RNA in situ) PMID:24952961; 12 more
- Hcrt: (TS24, RNA in situ) PMID:24952961; (TS19, RNA in situ) PMID:24952961; 2 more
- D11Pas33: (TS28, RT-PCR) PMID:12383505
- Rwdd2b: (TS28, RT-PCR) PMID:10729227; (TS28, RT-PCR) PMID:12466854; 1 more
- Hmcn1: (TS28, RT-PCR) PMID:23090063
- Nanos1: (TS28, RT-PCR) PMID:12834871
- Utp6: (TS20, RT-PCR) PMID:16138909; (TS17, RT-PCR) PMID:16138909; 1 more
- Mrpl52 (mitochondrial ribosomal protein L52): (TS28, RT-PCR) PMID:32987154
- Usp14: (TS28, knock-in reporter) PMID:24194600
- Pias3: (TS28, RT-PCR) PMID:10854042
- Veph1: (TS21, northern) PMID:15388229; (TS23, RT-PCR) PMID:15388229; 3 more
- Gdnf: (TS28, RT-PCR) PMID:12884298; (TS28, RT-PCR); 11 more
- Col4a2: (TS21, RNA in situ) PMID:24952961; (TS19, RNA in situ) PMID:24952961; 3 more
- Cdc45: (TS22, RT-PCR) PMID:14614146; (TS20, RNA in situ) PMID:10051334; 6 more
- St18 (suppression of tumorigenicity 18): (TS28, RT-PCR) PMID:24214099; (TS26, RNA in situ) PMID:24952961; 8 more
- Madd: (TS24, RNA in situ) PMID:15582152; (TS23, RNA in situ) PMID:21267068; 1 more
- Zfp101: (TS28, RT-PCR) PMID:15112104
- Krt15: (TS28, RT-PCR) PMID:16059910
- Cdc42 (cell division cycle 42): (TS26, RNA in situ) PMID:24952961; (TS19, RNA in situ) PMID:24952961; 6 more
- Gpr139: (TS28, northern) PMID:16378626; (TS21, RNA in situ) PMID:24952961; 6 more
- Rbm22: (TS28, knock-in reporter) PMID:24194600; (TS27, RT-PCR) PMID:16033648; 1 more
- Pdia3: (TS28, RT-PCR)
- Zhx1: (TS19, RNA in situ) PMID:24952961; (TS28, RNA in situ) PMID:24952961; 3 more
- Slc38a4: (TS23, RT-PCR) PMID:11820791; (TS22, RT-PCR) PMID:20168089; 1 more
- Rxfp2: (TS28, RT-PCR) PMID:15256493; (TS28, RT-PCR) PMID:11353515
- Rab34: (TS20, knock-in reporter) PMID:38852507; (TS28, knock-in reporter) PMID:24194600
- Llgl1: (TS28, northern) PMID:8103190
- Mrgpre: (TS28, knock-in reporter) PMID:24194600
- Atp2b2: (TS23, RNA in situ) PMID:21267068
- Prss34: (TS28, RT-PCR) PMID:14583634
- Cyyr1: (TS17, RNA in situ) PMID:12466854; (TS28, RT-PCR) PMID:12466854
- Elmo1: (TS28, RNA in situ) PMID:31521773; (TS28, RNA in situ) PMID:16443196; 4 more
- Orc4: (TS26, RT-PCR) PMID:25001218
- Camk2n1os: (TS23, RT-PCR) PMID:20693275
- Dnmt1: (TS21, RNA in situ) PMID:24952961; (TS19, RNA in situ) PMID:24952961; 3 more
- Mat2b (methionine adenosyltransferase 2 non-catalytic beta subunit methionine): (TS25, RT-PCR) PMID:34702858; (TS27, RT-PCR) PMID:34702858; 4 more
- Ifnb1: (TS28, RT-PCR) PMID:24982181
- Lss: (TS28, RT-PCR) PMID:12466854; (TS23, RT-PCR) PMID:12466855; 3 more
- Sox5: (TS28, northern) PMID:16627753; (TS20, RNA in situ) PMID:9755172; 7 more
- Ccnd3: (TS22, northern) PMID:9052931; (TS26, western) PMID:12502747; 5 more
- Ppp1r1b: (TS28, RNA in situ) PMID:24952961; (TS26, RNA in situ) PMID:24952961; 2 more
- Dusp22: (TS28, northern) PMID:12138158
- Ap1m1: (TS27, RNA in situ) PMID:11591131
- Fbxo41: (TS28, western) PMID:31160656; (TS26, western) PMID:31160656; 5 more
- Rpl23a (ribosomal protein L23A): (TS28, RT-PCR) PMID:32299058
- Pfkfb4 (6-phosphofructo-2-kinase/fructose-2,6-biphosphatase 4): (TS28, knock-in reporter) PMID:24194600
- Mir26a-2 (microRNA 26a-2): (TS23, northern) PMID:15845075; (TS27, northern) PMID:15845075; 5 more
- Gap43 (growth associated protein 43): (TS28, RT-PCR) PMID:14614146; (TS21, RNA in situ) PMID:24952961; 12 more
- Dpp6: (TS28, northern) PMID:9811881; (TS23, RNA in situ) PMID:21267068
- Tnnc1: (TS28, RNA in situ) PMID:24952961
- Tcfl5: (TS28, RNA in situ) PMID:24952961
- Synrg: (TS28, knock-in reporter) PMID:24194600
- Picalm (phosphatidylinositol binding clathrin assembly protein): (TS28, western) PMID:25552701
- Prune2: (TS22, RNA in situ) PMID:17953485
- Wdr4: (TS28, RT-PCR) PMID:10950928; (TS28, RT-PCR) PMID:12466854; 1 more
- St8sia3: (TS26, RT-PCR) PMID:17883393; (TS24, RT-PCR) PMID:17883393; 8 more
- Tmem50b: (TS17, RNA in situ) PMID:12466854; (TS28, RT-PCR) PMID:12466854; 3 more
- Ccdc85c: (TS28, RT-PCR) PMID:22056358
- Mif4gd: (TS28, knock-in reporter) PMID:24194600
- Krtap12-1: (TS17, RNA in situ) PMID:12466854
- Lrrc4: (TS21, RNA in situ) PMID:24952961; (TS19, RNA in situ) PMID:24952961; 4 more
- Elp3: (TS26, RT-PCR) PMID:39747033; (TS24, RT-PCR) PMID:39747033; 3 more
- Itgb2: (TS28, RT-PCR) PMID:12466854; (TS28, RT-PCR); 1 more
- Rnaset2b: (TS28, knock-in reporter) PMID:24194600
- Alk: (TS21, immunohistochemistry) PMID:16458083; (TS26, RNA in situ) PMID:24952961; 8 more
- Igf2bp1: (TS21, RT-PCR) PMID:16033648; (TS21, western) PMID:15086518; 1 more
- Slco5a1 (solute carrier organic anion transporter family, member 5A1): (TS28, RT-PCR) PMID:19043588
- Nfatc3: (TS19, RNA in situ) PMID:24952961; (TS28, knock-in reporter) PMID:24194600; 2 more
- Nfkb1: (TS23, RT-PCR) PMID:8138038; (TS19, RNA in situ) PMID:24952961; 7 more
- Rspo2: (TS21, RNA in situ) PMID:24952961; (TS27, RT-PCR) PMID:17904116; 6 more
- Lrrtm2: (TS28, RT-PCR) PMID:12676565; (TS23, RT-PCR) PMID:12676565; 1 more
- Agtr1b: (TS28, RT-PCR) PMID:8074205; (TS24, RT-PCR) PMID:8074205; 1 more
- Klf10: (TS20, RT-PCR) PMID:20201061
- Ctsj: (TS27, RT-PCR) PMID:24391757
- Flrt3: (TS28, northern) PMID:16872596; (TS23, western) PMID:21673655; 5 more
- Cpe: (TS24, western) PMID:27709799; (TS17, western) PMID:30063439; 7 more
- Rap1a: (TS24, western) PMID:25721469
- Ap1g1: (TS28, knock-in reporter) PMID:24194600; (TS28, western) PMID:22291915; 3 more
- Cdh4: (TS28, northern) PMID:8247017; (TS27, northern) PMID:8270638; 7 more
- Epha2: (TS20, northern) PMID:7609620; (TS28, northern) PMID:8183555; 10 more
- Nat8f2: (TS28, knock-in reporter) PMID:24194600
- Homez (homeodomain leucine zipper-encoding gene): (TS17, RNA in situ) PMID:12925734; (TS28, northern) PMID:12925734; 7 more
- Prmt2 (protein arginine N-methyltransferase 2): (TS22, RNA in situ) PMID:15582152; (TS24, RNA in situ) PMID:15582152; 2 more
- Ss18l1: (TS26, RNA in situ) PMID:24952961; (TS28, RNA in situ) PMID:24952961; 3 more
- Samd9l: (TS28, RT-PCR) PMID:21412262; (TS28, knock-in reporter) PMID:24194600
- Exosc4: (TS28, RT-PCR) PMID:37940010
- Myf5: (TS17, knock-in reporter) PMID:10603349
- Oxr1: (TS28, RT-PCR) PMID:26668325; (TS28, northern) PMID:11237729
- Gstm5: (TS23, RNA in situ) PMID:21267068
- Anapc13 (anaphase promoting complex subunit 13): (TS28, knock-in reporter) PMID:24194600
- Azgp1: (TS28, RT-PCR)
- Vsnl1: (TS25, immunohistochemistry) PMID:22138150
- Gprasp1: (TS24, western) PMID:24569167
- Washc3: (TS28, knock-in reporter) PMID:24194600
- Sprr3: (TS28, knock-in reporter) PMID:24194600
- Cnih1: (TS28, RT-PCR) PMID:10022955
- Celsr3 (cadherin, EGF LAG seven-pass G-type receptor 3): (TS28, RNA in situ) PMID:24952961; (TS28, RNA in situ) PMID:11850187; 9 more
- Jak1: (TS28, RT-PCR)
- Neurl3: (TS23, RNA in situ) PMID:21267068
- Obox5: (TS28, RNA in situ) PMID:24952961
- Il1b: (TS17, RT-PCR) PMID:37576598; (TS23, immunohistochemistry) PMID:35609421; 10 more
- Zbtb7a: (TS28, northern) PMID:9927193
- Sel1l: (TS21, RNA in situ) PMID:24952961; (TS28, northern) PMID:9858735; 4 more
- H4c4: (TS27, RT-PCR) PMID:21605641; (TS28, RT-PCR) PMID:21605641
- Icosl: (TS28, northern) PMID:10657606; (TS28, northern) PMID:11390480; 2 more
- Prepl: (TS23, RNA in situ) PMID:21267068
- Akr1c18: (TS26, RNA in situ) PMID:24952961; (TS28, RNA in situ) PMID:24952961
- Atp6v0a2: (TS28, RT-PCR) PMID:10702241; (TS28, northern) PMID:10722719; 1 more
- Snap47: (TS27, western) PMID:16621800; (TS28, northern) PMID:16621800; 6 more
- E2f1: (TS20, western) PMID:10853823; (TS28, RNA in situ) PMID:24952961; 10 more
- Vmp1: (TS28, western) PMID:42284404
- Adra1d (adrenergic receptor, alpha 1d): (TS28, RT-PCR) PMID:17636168
- Cpne5: (TS20, RT-PCR) PMID:18614158; (TS19, RT-PCR) PMID:18614158; 12 more
- Pcdhgb4: (TS28, RNA in situ) PMID:15964765; (TS25, northern) PMID:15964765; 2 more
- Zfp599: (TS23, RNA in situ) PMID:21267068
- Cfap161 (cilia and flagella associated protein 161): (TS28, RT-PCR) PMID:34172766
- Tapt1: (TS28, RT-PCR) PMID:17151244
- Prpf31: (TS23, RT-PCR) PMID:21283520; (TS28, RT-PCR) PMID:21283520
- Pak1ip1: (TS17, RNA in situ) PMID:23935987
- Dmpk: (TS28, RT-PCR) PMID:9158137
- Erbb3: (TS28, RNA in situ) PMID:24952961; (TS28, RT-PCR)
- Cacna1g: (TS28, RNA in situ) PMID:24952961; (TS28, RT-PCR) PMID:11897840; 4 more
- Nkx1-2: (TS28, northern) PMID:10681422; (TS28, RT-PCR) PMID:10681422
- Exosc3: (TS28, RT-PCR) PMID:37940010
- Pcdha11: (TS21, RT-PCR) PMID:24698270
- Th: (TS24, RNA in situ) PMID:24952961; (TS28, immunohistochemistry) PMID:19008461; 13 more
- Akr1b8: (TS28, knock-in reporter) PMID:24194600
- Kcnb2: (TS28, RT-PCR) PMID:18603407; (TS20, RNA in situ) PMID:20015959; 1 more
- Gpc1: (TS17, RNA in situ) PMID:17107664; (TS28, northern) PMID:7657705
- Crppa: (TS25, RT-PCR) PMID:24256719
- Adgrb1: (TS28, RT-PCR) PMID:23020941; (TS28, northern) PMID:15225653; 7 more
- Erap1 (endoplasmic reticulum aminopeptidase 1): (TS28, RT-PCR)
- Mmp19 (matrix metallopeptidase 19): (TS28, northern) PMID:11092553
- Zfx: (TS28, northern) PMID:1691708
- Rgs10: (TS19, RNA in situ) PMID:24952961; (TS24, RNA in situ) PMID:24952961; 3 more
- Elp2: (TS22, RT-PCR) PMID:39747033; (TS24, RT-PCR) PMID:39747033; 1 more
- Ccdc91: (TS28, western) PMID:22291915
- Timm22 (translocase of inner mitochondrial membrane 22): (TS28, knock-in reporter) PMID:24194600
- Lbh: (TS28, RNA in situ) PMID:24952961; (TS24, RNA in situ) PMID:24952961; 4 more
- Cfap57: (TS28, RT-PCR) PMID:21574244; (TS28, RT-PCR) PMID:19624305
- Ddx20 (DEAD box helicase 20): (TS28, northern) PMID:10767334
- Smyd4: (TS27, RT-PCR) PMID:10217254; (TS24, RT-PCR) PMID:10217254; 1 more
- Gm12678: (TS28, RT-PCR) PMID:29716997
- Zmat4 (zinc finger, matrin type 4): (TS28, RNA in situ) PMID:24952961; (TS21, RNA in situ) PMID:24952961; 3 more
- Cnp: (TS28, RNA in situ) PMID:9373029; (TS28, RNA in situ) PMID:24952961; 14 more
- Wasl: (TS28, RT-PCR) PMID:16723544; (TS24, western) PMID:25982384
- Scaf4: (TS17, RNA in situ) PMID:12466854; (TS28, RT-PCR) PMID:12466854
- Ppm1f (protein phosphatase 1F (PP2C domain containing)): (TS28, knock-in reporter); (TS28, RT-PCR)
- Eef1a2: (TS28, RT-PCR)
- Rufy3: (TS21, western) PMID:24720729; (TS26, immunohistochemistry) PMID:24720729; 10 more
- Kcnh7: (TS19, RNA in situ) PMID:14643686; (TS24, RNA in situ) PMID:24952961; 4 more
- Fut9: (TS28, RT-PCR) PMID:17883393; (TS26, RT-PCR) PMID:17883393; 4 more
- Sdf4: (TS28, RT-PCR)
- Tfg (Trk-fused gene): (TS18, RNA in situ) PMID:10092511
- Olig3: (TS19, RNA in situ) PMID:24952961; (TS21, RNA in situ) PMID:24952961; 2 more
- Lhx6: (TS27, RT-PCR) PMID:10393337; (TS21, northern) PMID:10393337; 13 more
- Mirlet7e: (TS23, northern) PMID:15845075
- Gcsam: (TS28, RT-PCR)
- Ndufb11: (TS20, RNA in situ) PMID:16962385; (TS17, RNA in situ) PMID:16962385; 1 more
- Rbm3: (TS21, RT-PCR) PMID:16033648; (TS27, RT-PCR) PMID:16033648
- Hhex: (TS19, RNA in situ) PMID:24952961; (TS24, RNA in situ) PMID:24952961; 3 more
- Kdm5d: (TS21, RT-PCR) PMID:11223410; (TS21, RT-PCR) PMID:12023983; 7 more
- Sltm (SAFB-like, transcription modulator): (TS21, RT-PCR) PMID:16033648
- Rpgrip1: (TS22, RNA in situ) PMID:21122108
- Fgf14: (TS26, RNA in situ) PMID:24952961; (TS26, RNA in situ) PMID:10644718; 8 more
- Ero1a: (TS28, RT-PCR) PMID:31202927
- Amer1: (TS17, RNA in situ) PMID:20503382
- Trim11: (TS28, northern) PMID:18275850
- Mos: (TS27, RNase protection) PMID:8790740; (TS25, RNase protection) PMID:8790740
- Mir20a: (TS20, RNA in situ) PMID:27471470
- Fkbp10: (TS28, northern) PMID:11071917
- Adcyap1: (TS19, RNA in situ) PMID:24952961; (TS24, RNA in situ) PMID:24952961; 6 more
- Tshb: (TS28, RT-PCR) PMID:17849455
- Tfec: (TS19, RNA in situ) PMID:24952961; (TS21, RNA in situ) PMID:24952961; 1 more
- Ddi1: (TS27, RT-PCR) PMID:29788202; (TS25, RT-PCR) PMID:29788202; 5 more
- Gch1: (TS28, RNA in situ) PMID:24952961; (TS26, RNA in situ) PMID:24952961; 3 more
- Prdx5: (TS28, northern) PMID:10753630; (TS28, western) PMID:10753630
- Per2: (TS28, RNA in situ) PMID:24952961; (TS28, western) PMID:41501308; 8 more
- Lrfn4: (TS28, northern) PMID:16828986
- Dancr: (TS20, RT-PCR) PMID:24939938; (TS28, RT-PCR) PMID:24939938
- Ifitm1: (TS17, knock-in reporter) PMID:23115618; (TS22, knock-in reporter) PMID:23115618; 4 more
- Mrpl22: (TS28, RT-PCR) PMID:32987154; (TS28, RT-PCR) PMID:32376682; 1 more
- Plxna1 (plexin A1): (TS25, western) PMID:11241833; (TS21, RNA in situ) PMID:24952961; 6 more
- Usp15: (TS23, RNA in situ) PMID:21267068
- Rbm38: (TS21, RT-PCR) PMID:16033648; (TS27, RT-PCR) PMID:16033648
- Ptpro: (TS28, knock-in reporter); (TS28, RT-PCR); 5 more
- Micu1: (TS28, western) PMID:30158529; (TS24, immunohistochemistry) PMID:30158529; 8 more
- Eya1: (TS28, northern) PMID:9020840; (TS17, RNA in situ) PMID:9006082; 1 more
- H4c2 (H4 clustered histone 2): (TS27, RT-PCR) PMID:21605641; (TS28, RT-PCR) PMID:21605641
- Cdh19: (TS27, RT-PCR) PMID:22102170; (TS28, RT-PCR) PMID:22102170; 1 more
- Nol6: (TS28, western) PMID:11895476; (TS28, immunohistochemistry) PMID:11895476
- Kdg4: (TS28, RT-PCR) PMID:32987154
- Sec63: (TS28, knock-in reporter) PMID:24194600
- Cmklr1: (TS22, immunohistochemistry) PMID:19996735
- Wbp1l: (TS28, knock-in reporter) PMID:24194600
- Mcoln1: (TS28, northern) PMID:11897010
- Tlr3: (TS21, RT-PCR) PMID:22666391; (TS28, western) PMID:19091986; 14 more
- Cwc27: (TS28, knock-in reporter) PMID:24194600
- Cacng2: (TS28, knock-in reporter) PMID:24194600; (TS28, RT-PCR) PMID:15677329
- Trip6 (thyroid hormone receptor interactor 6): (TS23, RT-PCR) PMID:25044744; (TS28, northern) PMID:10826496; 1 more
- Ppara: (TS28, RT-PCR) PMID:10672038; (TS28, RT-PCR) PMID:18330590
- Eif2ak4: (TS28, RT-PCR) PMID:18996085; (TS26, RT-PCR) PMID:32324833
- Bag1 (BCL2-associated athanogene 1): (TS28, RT-PCR)
- Mmadhc: (TS25, RT-PCR) PMID:34702858; (TS18, RT-PCR) PMID:34702858; 4 more
- Sparcl1: (TS22, RNA in situ) PMID:15582152; (TS28, northern) PMID:9199668; 4 more
- Sema4a: (TS28, RNA in situ) PMID:24952961; (TS26, RNA in situ) PMID:24952961; 4 more
- Pdxk: (TS17, RNA in situ) PMID:12466854; (TS28, RT-PCR) PMID:12466854
- Mmp21: (TS28, RT-PCR) PMID:12617721; (TS28, RT-PCR) PMID:14691307
- Vps13b: (TS28, RT-PCR) PMID:37573958; (TS26, RT-PCR) PMID:37573958
- F730043M19Rik: (TS28, RT-PCR) PMID:29716997
- Dbh: (TS26, RNA in situ) PMID:24952961; (TS21, RNA in situ) PMID:24952961; 3 more
- Bmp6 (bone morphogenetic protein 6): (TS26, RNA in situ) PMID:24952961; (TS27, northern) PMID:2734307; 8 more
- Rarb: (TS22, northern) PMID:8174226; (TS28, northern) PMID:2544807; 18 more
- Arhgef2: (TS21, northern) PMID:12799088; (TS28, northern) PMID:12799088; 1 more
- Ahrr: (TS28, knock-in reporter) PMID:24194600
- Pcdha2: (TS28, RT-PCR) PMID:11401448; (TS28, northern) PMID:11401448; 5 more
- Clca3a2 (chloride channel accessory 3A2): (TS21, RNA in situ) PMID:24952961; (TS28, RT-PCR) PMID:11483609; 6 more
- Zdhhc1: (TS28, RT-PCR) PMID:15537664
- Cd247: (TS28, RT-PCR)
- Sptbn2: (TS28, knock-in reporter) PMID:24194600
- Timp4: (TS28, RT-PCR) PMID:11988080; (TS23, RT-PCR) PMID:11988080; 3 more
- P2rx3: (TS17, immunohistochemistry) PMID:12351197; (TS19, immunohistochemistry) PMID:12351197
- Pdcd11: (TS27, RT-PCR) PMID:16033648; (TS21, RT-PCR) PMID:16033648
- St8sia1: (TS24, RT-PCR) PMID:17883393; (TS27, northern) PMID:7782326; 10 more
- Cd9: (TS21, RNA in situ) PMID:24952961; (TS19, RNA in situ) PMID:24952961; 4 more
- Clock: (TS26, RNA in situ) PMID:24952961; (TS27, RT-PCR) PMID:21156215; 8 more
- Mycn: (TS27, western) PMID:30573562; (TS28, northern) PMID:2470008; 14 more
- Tfap2a: (TS27, RT-PCR) PMID:11553286; (TS23, RT-PCR) PMID:11553286; 8 more
- Zfp420: (TS28, knock-in reporter) PMID:24194600
- Tab1: (TS24, western) PMID:18693278
- Ank3: (TS28, RNA in situ) PMID:24952961; (TS26, RT-PCR) PMID:29614249; 7 more
- Smc3: (TS25, RT-PCR) PMID:22415368
- Gdi2: (TS28, northern) PMID:7543319; (TS28, RNA in situ) PMID:7543319
- Ror2: (TS19, RNA in situ) PMID:24952961; (TS22, RNA in situ) PMID:34321999; 4 more
- Hbq1a: (TS28, knock-in reporter) PMID:24194600
- Rgmb: (TS17, RNA in situ) PMID:15671031; (TS27, northern) PMID:14749425
- Rian: (TS28, RT-PCR) PMID:21305344; (TS28, RT-PCR) PMID:11481034; 11 more
- Snx18: (TS28, knock-in reporter) PMID:24194600
- Ldlr: (TS28, northern) PMID:8013374; (TS28, RT-PCR) PMID:15265030; 1 more
- Pex5: (TS23, RNA in situ) PMID:21267068; (TS22, northern) PMID:17075904; 3 more
- Hoxd3os1: (TS28, RT-PCR) PMID:29716997
- Slc38a2: (TS28, RT-PCR) PMID:31570606; (TS26, RT-PCR) PMID:31570606; 1 more
- Epha10: (TS28, RNA in situ) PMID:24952961; (TS26, RNA in situ) PMID:24952961; 4 more
- Trim62: (TS23, RNA in situ) PMID:21267068
- Aspm: (TS24, RNA in situ) PMID:12355089; (TS22, RNA in situ) PMID:12355089
- Mstn: (TS24, RNA in situ) PMID:24952961; (TS21, RNA in situ) PMID:24952961; 2 more
- Zfp444: (TS24, RT-PCR) PMID:26025256
- Rab3a: (TS28, western) PMID:15920476; (TS24, RNA in situ) PMID:24952961; 4 more
- Zdhhc23: (TS28, knock-in reporter) PMID:24194600
- Celsr2: (TS19, RNA in situ) PMID:24952961; (TS23, RNA in situ) PMID:21267068; 9 more
- Zfp830: (TS28, knock-in reporter) PMID:24194600; (TS28, northern) PMID:15988037
- Retreg1: (TS28, northern) PMID:19838196
- Foxa2: (TS21, RNA in situ) PMID:24952961; (TS24, RNA in situ) PMID:24952961; 6 more
- Tomm6: (TS28, knock-in reporter) PMID:24194600
- Map2k4: (TS25, RNA in situ) PMID:10095085; (TS28, northern) PMID:7997269; 2 more
- Cx3cl1: (TS28, RNA in situ) PMID:24952961; (TS26, RNA in situ) PMID:24952961; 3 more
- Coasy: (TS28, northern) PMID:11980892
- Prdm5: (TS24, RNA in situ) PMID:24952961; (TS28, RNA in situ) PMID:24952961; 1 more
- Fzr1: (TS25, western) PMID:32434143; (TS27, western) PMID:34942119; 3 more
- Trpc2: (TS28, RT-PCR) PMID:22723178; (TS27, RT-PCR) PMID:22723178
- Efnb2: (TS28, RNA in situ) PMID:24952961; (TS22, RT-PCR) PMID:12834865; 4 more
- Shmt2: (TS20, western) PMID:29323231; (TS18, RT-PCR) PMID:34702858; 7 more
- Mir205hg: (TS19, RNA in situ) PMID:30982661; (TS28, RT-PCR) PMID:30982661; 1 more
- Adipor2: (TS28, RT-PCR) PMID:18330590; (TS28, RT-PCR); 2 more
- Fibcd1: (TS26, RNA in situ) PMID:24952961; (TS24, RNA in situ) PMID:24952961; 4 more
- Wif1: (TS19, RNA in situ) PMID:24952961; (TS26, RNA in situ) PMID:24952961; 3 more
- Malat1: (TS24, RNA in situ) PMID:15582152; (TS28, RT-PCR) PMID:28819115; 4 more
- Optn: (TS28, northern) PMID:15607428
- Zfp804a: (TS23, RNA in situ) PMID:21267068
- Kncn: (TS27, RT-PCR) PMID:15855039
- Trpv1: (TS21, RNA in situ) PMID:24952961; (TS26, RNA in situ) PMID:24952961; 5 more
- Dnmbp: (TS28, northern) PMID:12799088; (TS21, northern) PMID:12799088; 1 more
- Cpm: (TS28, RT-PCR) PMID:19200403
- Mir16-2: (TS28, RT-PCR) PMID:24982181
- Pofut2: (TS17, RNA in situ) PMID:12466854; (TS19, RT-PCR) PMID:18775496; 5 more
- Pde3b: (TS22, RNA in situ) PMID:15582152; (TS24, RNA in situ) PMID:15582152
- 4732465J04Rik: (TS28, RT-PCR) PMID:29716997
- Cr2: (TS25, RT-PCR) PMID:8138038; (TS28, RT-PCR) PMID:8138038; 2 more
- Smarca1: (TS27, northern) PMID:11359880; (TS28, northern) PMID:11359880
- Ramp2: (TS26, northern) PMID:10854696; (TS26, RT-PCR) PMID:18483404; 1 more
- Acvrl1: (TS21, RNA in situ) PMID:24952961; (TS24, RNA in situ) PMID:24952961; 6 more
- Ncs1: (TS20, western) PMID:9030700; (TS28, western) PMID:9030700; 5 more
- Pde7b: (TS28, northern) PMID:10872825
- Nr2c2: (TS26, RNA in situ) PMID:24952961; (TS24, RNA in situ) PMID:24952961; 7 more
- Mrpl33: (TS28, RT-PCR) PMID:32987154
- Cldn24: (TS28, RT-PCR) PMID:21276448
- Fancl: (TS28, RT-PCR) PMID:12417526
- Col9a3 (collagen, type IX, alpha 3): (TS24, RNA in situ) PMID:24952961; (TS21, RT-PCR) PMID:34248495; 4 more
- Sfrp2: (TS28, RNA in situ) PMID:24952961; (TS17, RNA in situ) PMID:9739103; 5 more
- Gins4: (TS28, knock-in reporter) PMID:24194600
- Slc27a1: (TS28, northern) PMID:9671728
- Wnt10a: (TS28, knock-in reporter) PMID:24194600; (TS28, RNA in situ) PMID:24952961; 2 more
- Dazap2: (TS28, northern) PMID:14530442
- Tfpi: (TS22, RNA in situ) PMID:15582152; (TS28, northern) PMID:9974373; 1 more
- Alkbh1: (TS28, RT-PCR) PMID:21072209
- Sox4: (TS27, northern) PMID:18403418; (TS26, RNA in situ) PMID:24952961; 12 more
- Rap1b: (TS26, RT-PCR) PMID:23416045; (TS26, western) PMID:23416045; 1 more
- Mir129-1: (TS26, RT-PCR) PMID:23390134; (TS28, RT-PCR) PMID:23390134; 2 more
- Nlrp4c: (TS23, RNA in situ) PMID:21267068
- Rnd2: (TS27, western) PMID:25888806; (TS25, western) PMID:25888806; 3 more
- Cd40: (TS28, RT-PCR)
- Cebpd: (TS28, northern) PMID:12175512; (TS26, northern) PMID:12175512
- Aass: (TS21, RT-PCR) PMID:11163791; (TS26, RT-PCR) PMID:11163791; 2 more
- Notch3: (TS24, RNA in situ) PMID:24952961; (TS26, RNA in situ) PMID:24952961; 8 more
- A330033J07Rik: (TS28, RT-PCR) PMID:29716997
- Pigo: (TS28, knock-in reporter) PMID:24194600
- Dnajc24: (TS28, northern) PMID:11595173
- Pitrm1: (TS17, RNA in situ) PMID:19877269; (TS23, RNA in situ) PMID:19877269; 1 more
- Dgcr6: (TS26, RT-PCR) PMID:14614146; (TS19, RNA in situ) PMID:9605865; 6 more
- Morn4: (TS23, RNA in situ) PMID:21267068
- Hmgn5: (TS28, RNA in situ) PMID:24952961; (TS28, northern) PMID:10692437
- Smad6: (TS24, RNA in situ) PMID:24952961; (TS19, RNA in situ) PMID:24952961; 3 more
- Hnrnpk: (TS21, RT-PCR) PMID:16033648; (TS27, northern) PMID:9185665; 4 more
- Pla2g2c: (TS28, RT-PCR)
- Sod2: (TS23, RT-PCR) PMID:19466610; (TS28, western) PMID:19466610; 5 more
- Sumo1: (TS26, western) PMID:28598330; (TS27, RT-PCR) PMID:24891386; 1 more
- Gh: (TS28, RT-PCR) PMID:25519132; (TS28, RT-PCR)
- Tmem158: (TS28, RT-PCR) PMID:16964279; (TS19, RNA in situ) PMID:16964279
- Mmd2: (TS28, RT-PCR) PMID:12617826; (TS28, RT-PCR) PMID:18769639; 1 more
- Inha: (TS24, RNA in situ) PMID:24952961; (TS21, RNA in situ) PMID:24952961; 3 more
- Actg1 (actin, gamma, cytoplasmic 1): (TS24, RNA in situ) PMID:15582152; (TS22, RNA in situ) PMID:15582152
- Tacc2: (TS28, northern) PMID:11847113
- Daam1: (TS28, RT-PCR) PMID:26272686; (TS24, RNA in situ) PMID:24952961; 7 more
- Myf6: (TS23, RNA in situ) PMID:21267068
- Gnal: (TS28, RT-PCR) PMID:8858601
- Adgrv1: (TS26, RNA in situ) PMID:24952961; (TS20, northern) PMID:15606908; 7 more
- Ctxnd1: (TS28, RT-PCR) PMID:29716997
- Dyrk2: (TS28, northern) PMID:11159515; (TS28, RT-PCR) PMID:11159515
- Mllt3: (TS23, RNA in situ) PMID:21267068; (TS28, knock-in reporter) PMID:24194600; 3 more
- Slc52a3: (TS27, RT-PCR) PMID:33116204; (TS21, RT-PCR) PMID:33116204; 1 more
- Cdh13: (TS19, RNA in situ) PMID:24952961; (TS28, RNA in situ) PMID:24952961; 3 more
- Wdr45: (TS27, western) PMID:34799629; (TS28, western) PMID:34799629; 3 more
- Dusp1: (TS23, RNA in situ) PMID:21267068; (TS26, RT-PCR) PMID:20926767
- Neurog3: (TS21, RNA in situ) PMID:24952961; (TS24, RNA in situ) PMID:24952961; 1 more
- Cox17: (TS28, northern) PMID:12370308
- Ca4: (TS28, knock-in reporter) PMID:24194600; (TS28, RT-PCR) PMID:23233153
- Hip1: (TS27, RNA in situ) PMID:14651920; (TS28, western) PMID:11604514; 2 more
- Ythdc2: (TS26, RT-PCR) PMID:35874829
- Trib3: (TS28, RT-PCR) PMID:24732777; (TS22, RT-PCR) PMID:24732777; 4 more
- Ccng1 (cyclin G1): (TS26, RNA in situ) PMID:24952961; (TS19, RNA in situ) PMID:24952961; 5 more
- Camsap3: (TS27, western) PMID:32839317; (TS26, western) PMID:32320668
- Hlf: (TS28, RNA in situ) PMID:24952961; (TS21, RNA in situ) PMID:24952961; 2 more
- Ntrk3: (TS24, RNA in situ) PMID:24952961; (TS26, RNA in situ) PMID:24952961; 6 more
- Pou3f1: (TS28, northern) PMID:1979677; (TS19, RNA in situ) PMID:24146773; 8 more
- Nexmif: (TS27, RT-PCR) PMID:22531377; (TS27, RT-PCR) PMID:19524067; 8 more
- Foxk1: (TS24, RNA in situ) PMID:24952961; (TS28, RT-PCR) PMID:9271401; 4 more
- Nt5c: (TS28, knock-in reporter) PMID:24194600
- Etv4: (TS28, northern) PMID:9285689; (TS21, RNA in situ) PMID:24952961; 4 more
- Ciz1: (TS28, northern) PMID:22366453; (TS28, RT-PCR) PMID:22366453
- Tmem222: (TS28, knock-in reporter) PMID:24194600
- Bhlhe41: (TS24, RNA in situ) PMID:24952961; (TS28, RT-PCR) PMID:12657651; 3 more
- Ptgs2: (TS28, RNA in situ) PMID:24952961; (TS28, western) PMID:12087061
- Pqbp1 (polyglutamine binding protein 1): (TS18, western) PMID:16190883; (TS28, western) PMID:16190883; 10 more
- Cyp2b10: (TS28, RT-PCR) PMID:12745259
- Gosr2: (TS28, knock-in reporter) PMID:24194600
- Samd14: (TS23, RNA in situ) PMID:21267068
- Eif2ak3: (TS28, RT-PCR) PMID:19633360
- Unc5c: (TS21, RNA in situ) PMID:24952961; (TS26, RNA in situ) PMID:24952961; 3 more
- Parp9: (TS17, RNA in situ) PMID:18069692
- Pex6: (TS27, RT-PCR) PMID:17937387
- Amd2: (TS26, RT-PCR) PMID:31291246
- Per1: (TS20, western) PMID:41501308; (TS23, western) PMID:41501308; 4 more
- Ap1ar: (TS28, knock-in reporter) PMID:24194600
- Moap1: (TS23, RNA in situ) PMID:21267068
- Mapkap1: (TS28, knock-in reporter) PMID:24194600
- Sertad4b: (TS28, knock-in reporter) PMID:24194600
- Lmbr1l: (TS28, RT-PCR); (TS28, knock-in reporter)
- Inpp4b: (TS19, RNA in situ) PMID:24952961; (TS24, RNA in situ) PMID:24952961; 3 more
- Dll3: (TS28, RT-PCR) PMID:9662403
- Tgfbr2: (TS20, immunohistochemistry) PMID:9879710; (TS21, immunohistochemistry) PMID:9879710; 12 more
- Esr2 (estrogen receptor 2 (beta)): (TS24, RNA in situ) PMID:24952961; (TS24, RNA in situ) PMID:10330493; 5 more
- Ptch1: (TS28, northern) PMID:9811851; (TS28, northern) PMID:8595881; 11 more
- Mesd: (TS28, northern) PMID:11247670
- Atf6b: (TS26, RNA in situ) PMID:24952961; (TS28, RNA in situ) PMID:24952961; 3 more
- Abca7: (TS28, northern) PMID:11435699
- Spib: (TS28, RNA in situ) PMID:24952961
- Fasn: (TS22, western) PMID:23000407; (TS24, western) PMID:23000407; 1 more
- Igsf5: (TS28, RT-PCR) PMID:12466854; (TS21, RNA in situ) PMID:24952961; 7 more
- Abl2: (TS28, western) PMID:9883720; (TS28, western) PMID:15084284
- Max: (TS27, RT-PCR) PMID:10229200; (TS28, RT-PCR) PMID:10229200
- Gclm: (TS20, RNA in situ) PMID:11933164; (TS24, RNA in situ) PMID:11933164
- Ier3ip1: (TS23, RNA in situ) PMID:21267068
- Mcm3ap: (TS17, RNA in situ) PMID:12466854; (TS27, RT-PCR) PMID:12466855; 1 more
- Melk: (TS23, RNA in situ) PMID:16061694; (TS23, RT-PCR) PMID:16061694; 6 more
- Trpc4: (TS24, RNA in situ) PMID:24952961; (TS26, RNA in situ) PMID:24952961; 3 more
- Abtb1: (TS24, RNA in situ) PMID:24952961; (TS19, RNA in situ) PMID:24952961; 4 more
- Faim2: (TS28, RT-PCR)
- Fbp2: (TS28, RT-PCR)
- Fancg: (TS28, northern) PMID:11918676
- Pcdhb6: (TS25, RT-PCR) PMID:19956686
- Jarid2: (TS17, RNA in situ) PMID:24146773
- Mrpl34: (TS28, RT-PCR) PMID:32987154
- Spns2: (TS23, RNA in situ) PMID:21267068
- Dner: (TS24, RNA in situ) PMID:24952961; (TS21, RNA in situ) PMID:24952961; 7 more
- Nfkbib: (TS21, immunohistochemistry) PMID:15923614
- Capn5 (calpain 5): (TS28, northern) PMID:14749380
- Gatm: (TS25, RT-PCR) PMID:12671064
- Rbm24: (TS28, RT-PCR) PMID:25313962
- Pcdhb21: (TS25, RT-PCR) PMID:22415368; (TS25, RT-PCR) PMID:23920377
- Dnmt3b: (TS28, northern) PMID:9662389; (TS28, northern) PMID:12801642
- Gphn: (TS26, western) PMID:10531433; (TS26, western) PMID:28598330; 3 more
- Zfp689: (TS28, knock-in reporter) PMID:24194600
- Dusp16: (TS28, RT-PCR) PMID:27914912
- Kifbp: (TS28, RT-PCR) PMID:29192291; (TS20, western) PMID:29192291; 1 more
- Chga: (TS23, RNA in situ) PMID:21267068; (TS28, RT-PCR)
- Atcay: (TS28, northern) PMID:14556008; (TS28, RNA in situ) PMID:14556008; 1 more
- Mapk1 (mitogen-activated protein kinase 1): (TS22, western) PMID:9149902; (TS28, RT-PCR); 9 more
- Sumo3: (TS28, RT-PCR) PMID:12466854; (TS28, RT-PCR) PMID:24891386; 3 more
- Ulk4: (TS28, immunohistochemistry) PMID:24284070; (TS25, western) PMID:24284070; 2 more
- Cdca8: (TS24, northern) PMID:18337066; (TS26, northern) PMID:18337066; 5 more
- Traf4: (TS20, RNA in situ) PMID:9507120
- Slc6a9: (TS28, RNase protection) PMID:7891186; (TS28, knock-in reporter); 1 more
- Xiap: (TS23, western) PMID:23928917; (TS28, RT-PCR)
- Zfp334 (zinc finger protein 334): (TS28, knock-in reporter) PMID:24194600
- Amhr2: (TS28, RT-PCR) PMID:31202927
- Agrn: (TS27, RT-PCR) PMID:18775496; (TS23, RT-PCR) PMID:18775496; 9 more
- Elmod1: (TS28, northern) PMID:22558334; (TS28, RT-PCR) PMID:22558334; 2 more
- Pithd1: (TS23, RNA in situ) PMID:21267068
- BC005685: (TS27, RT-PCR) PMID:16033648
- Ngf: (TS28, RT-PCR); (TS28, RNA in situ) PMID:24952961
- Glra2: (TS24, RNA in situ) PMID:24952961; (TS28, RNA in situ) PMID:24952961; 4 more
- Rgl2: (TS28, northern) PMID:8710374; (TS28, RT-PCR) PMID:15112104; 1 more
- C3: (TS27, RT-PCR) PMID:8138038; (TS28, RT-PCR) PMID:8138038; 4 more
- Clip1 (CAP-GLY domain containing linker protein 1): (TS22, RNA in situ) PMID:21122108
- Ldhc: (TS28, RT-PCR)
- Dgcr8: (TS28, northern) PMID:12705904; (TS27, RT-PCR) PMID:14614146; 5 more
- Xlr4c: (TS27, RT-PCR) PMID:15908953
- Plcd1: (TS19, RNA in situ) PMID:24952961; (TS26, RNA in situ) PMID:24952961; 3 more
- Cacna1d: (TS23, RNA in situ) PMID:21267068; (TS28, RT-PCR) PMID:12060068; 3 more
- Noa1: (TS28, northern) PMID:16380119
- Pdgfd: (TS28, RNA in situ) PMID:24952961
- Crhbp: (TS28, RT-PCR) PMID:21050473
- Lin28b: (TS28, RT-PCR) PMID:29380422; (TS23, RT-PCR) PMID:29380422; 2 more
- Atp6v0a4: (TS28, RT-PCR) PMID:17971301
- Ly6k: (TS28, RT-PCR) PMID:20920470
- H2-D1: (TS28, RT-PCR); (TS22, RT-PCR) PMID:18416856
- Ppan: (TS28, RT-PCR) PMID:35554497
- Ybey: (TS17, RNA in situ) PMID:12466854; (TS28, RT-PCR) PMID:12466854
- Mas1: (TS28, RNase protection) PMID:7894489; (TS28, RT-PCR) PMID:7894489; 3 more
- Srgap2: (TS28, western) PMID:31388001; (TS28, RT-PCR) PMID:17540781; 1 more
- Slx9: (TS27, RT-PCR) PMID:12466855; (TS28, RT-PCR) PMID:12466854; 2 more
- Bcor: (TS19, RNA in situ) PMID:24952961; (TS28, northern) PMID:17344103; 5 more
- Sdhc: (TS28, knock-in reporter) PMID:24194600
- Xlr5c: (TS28, RT-PCR) PMID:8828036
- H2-K1: (TS22, RT-PCR) PMID:18416856; (TS28, RT-PCR) PMID:15112104
- Ccnb2: (TS22, RNA in situ) PMID:18725516
- Myc: (TS23, RT-PCR) PMID:20646110; (TS27, northern) PMID:2470008; 18 more
- Rps6ka6: (TS23, RNA in situ) PMID:21267068
- Myo9b: (TS28, RT-PCR) PMID:10580159
- Cln8: (TS28, northern) PMID:15826318; (TS28, RT-PCR) PMID:15826318; 3 more
- Zfp335: (TS20, immunohistochemistry) PMID:23178126

Structure: brain
Identifier: EMAPA:16894
Parent terms: is a organ; part of central nervous system; part of head
Child terms with annotated genes: forebrain (9265); hindbrain (7018); midbrain (5710); brain venous system (4); brain meninges (305); brain ventricle (649); brain floor plate (10); brainstem (2765); brain ventricular layer (3784); brain marginal layer (11); brain mantle layer (42); choroid plexus (2708); brain subventricular zone (1341); midbrain-hindbrain junction (202); brain blood vessel (87); brain ependyma (126); brain gray matter (7433); brain vascular element (180); brain white matter (337); circumventricular organ (13); forebrain-midbrain boundary region (1002); brain roof plate (1935); brain ventricle and choroid plexus (2866); neuromere (282)
